Organism: Homo sapiens
Source: ChEA3 tissue library, heart
Content: genes co-expressed with the factor in samples of this tissue

Co-expressed genes (300):
ZNF487, ZNF14, ZNF184, ZNF132, ZNF887P, PIBF1, ZNF572, ARHGEF33, ZNF709, SPATA1, ZBED8, RP11-705C15.2, MORC3, SPRTN, ARB2A, ZNF570, ZNF599, PPP4R1L, H2BC27P, TBC1D32, ZNF248, PHOSPHO2, CCDC102B, METTL14, PTPRR,
ZNF565, RP11-767L7.1, ZNF563, ZFAND1, ABCG5, SLC16A14, IL5RA, CD28, ZNF77, MIER3, PLAG1, HSD17B7, P2RY12, ZNF98, MYNN, HYLS1, PAPOLG, LPAR6, FAM76A, DPY19L1P2, SMAD5, ZNF542P, RP11-665C16.1, ZNF354C, CD3G,
ZNF543, MS4A3, ZNF107, KLF12, AL590235.1, RP11-483G21.3, CFAP206, EFCAB13, IKZF2, HLTF, TASL, RAB33B, TRIM23, LTN1, DPH6, ZNF37A, ZNF235, H2BC14, ZNF429, TBC1D5, FDXACB1, ZNF615, HSD17B7P2, RAD51AP2, SHLD3,
ZNF791, TRAF6, CTC-360J11.4, ZNF680, RP11-181D18.4, MTMR8, ZNF230, PRMT9, RP4-613B23.5, CCDC163, CCDC142, PIH1D2, CCDC134, ACSM6, TYW1B, RP11-460G11.2, COG8, RP11-688H10.1, AC003002.6, KLHL35, GAS2, LRRC37A5P, MTCO3P11, APPBP2, ITCH,
SLC46A2, U91328.2, SLU7, C11orf65, RP11-677N16.1, AC074367.1, ZFP14, ZNF547, SMIM17, CHUK, ZNF75D, RP11-480G7.2, CRPPA, ZFP82, CHM, ACTL10, CNGB3, ELL2P1, RP11-792A8.1, RBM14-RBM4, ZNF585B, AC006033.22, SP4, ZNF684, ZNF736,
PMS2P4, ZNF354B, CRNKL1, RP11-293B7.1, RP11-449L13.2, RP11-108F13.2, SAP30, ZNF420, ZNF492, CDADC1, CLIC4P1, PDIK1L, GYPA, GUCY1B2, DNAI7, RPL12P12, SLC26A4, GMCL1P2, STAG1, SPIDR, SDHCP1, ZNF333, MLF1, PTPRG, HOXD1,
RP11-497H16.8, CSRNP3, ZNF221, UBQLN3, THAP9, DOP1A, ASS1P2, MINDY4, HSPA13, CCT6B, TBC1D23, SUPT20HL2, UBTFL3, ZBTB8A, RP11-403I13.10, CTD-2544L4.1, ZC2HC1C, ZNF790, OR52W1, PGAM1P3, TRMT10A, DLC1, ZNF558, HTATSF1P1, DBF4P1,
SCAF11, NUDT13, ZBTB10, FBXO47, ZNF250, UBTFL6, RP11-751K21.1, SACK1A, NEMP2, MLH3, C4orf33, RP11-277P12.6, C10orf62, APC, RP11-382B18.3, GPS2P2, TTLL9, CYP8B1, TMEM185AP1, RLN1, NAP1L1P2, SYDE2, UBTFL9, TIMM9P3, ALOX12P1,
PEX2, RP11-102M11.1, BTBD8, RP11-572F4.1, AC003973.1, RPP30, ZNF776, ZNF586, CTD-2102P23.1, C2orf76, RPL21P8, ZBTB41, UBE2MP1, RLIG1, TBL1XR1, CCNJP1, MED31, BTN2A3P, ZNF619, ASCC1, ISCA2P1, SWT1, FAM135A, PIK3CG, PLA2G12AP1,
KRABD5, TPM3P7, ZNF836, HNRNPA1P73, PALS1, ZNF594, CTD-2192J16.24, CT476828.20, AASDH, IBTK, NEK1, RP4-791K14.2, ZSCAN23, POP4, KB-67B5.12, RPL10P5, ZFP37, DAAM1, RHOXF2B, KCNA4, PUS7L, ZNF12, FCRLB, ATP11B, ACTG1P24,
RP11-193H5.8, ZNF2, FBXL3, DDX43, ASXL2, MTMR12, CSTF2T, IFIT5, LZIC, ZNF721, AC104389.2, BARD1, PIK3CA, PEG3, FAM110B, RELCH, TBC1D19, IFT80, PSG2, KIAA1143, MANEA, NAP1L5, RP11-114H7.1, TMEM253, CD109,
GPATCH2, ZNF17, TBCCD1, AL590762.11, ZNF284, CCDC89, AGBL3, HNRNPA1P12, LYSMD3, DENND4C, GDAP2, VSIG8, RAB2B, MINDY3, CTD-2006C1.10, RICTOR, MTHFD2P1, MTPAP, PDS5B, H2BC15, PRORSD1P, ZNF44, AC010522.1, USP1, KRT10-AS1

Transcription factor: ZNF454 (zinc finger protein 454)
